GO term: formate dehydrogenase (NAD+) activity
Species: Pseudomonas aeruginosa PAO1
Database: Gene Ontology annotations
Description: Catalysis of the reaction: formate + NAD+ = CO2 + NADH.
Identifier: GO:0008863
Parent terms: is a oxidoreductase activity, acting on CH or CH2 groups, NAD or NADP as acceptor
Aspect: molecular function
Evidence codes: IEA electronic annotation

Genes annotated directly (3):
- fdnG (formate dehydrogenase-O major subunit): enables, IEA
- fdnI (nitrate-inducible formate dehydrogenase subunit gamma): enables, IEA
- PA5181 (oxidoreductase): enables, IEA
